Gene set: RNA methylation (GO:0001510)
Species: Drosophila melanogaster
Database: FlyEnrichr library GO Biological Process 2018
Set type: genes annotated to a Gene Ontology biological process

Genes (35):
CG18596 Mrm2 mtTFB1 CG4610 CG18528 Cmtr1 Nsun2 Trm7-32 CG8545 CG4045 CG32281 Nsun5 Trmt61 Mettl3 l(2)10685 Fib THADA Mt2 Hen1 Mettl14 CG11837 CG3527 vir CG34195 fl(2)d
Trmt112 Tgs1 Trm7-34 CG3368 CG10909 CG18048 nito CG8939 mtTFB2 CG11109
